Organism: Homo sapiens
Source: Enrichr library Enrichr Users Contributed Lists 2020
Set type: gene lists contributed by users
Resource: https://maayanlab.cloud/Enrichr

Genes (424):
ZC3H12C, PCDHA4, IGFBP3, OTX2, BANK1, CPVL, ZFP37, PCDHB11, SEMA5B, ARHGAP15, DMRT1, PCDHGA11, HOXA11-AS, DNAH9, PCDHGA12, PCDHGA9, NELL2, SMAD3, RRP15, SDHAF1, KCNQ1OT1, C1QTNF4, MARK1, ZNF276, PAX7,
PAK1, ZNF423, GLDC, PCDHB2, CPLX1, MLLT1, ZPBP2, PCDHA7, NEUROD1, ZFP42, SCRN2, TBX18, ROR2, COL6A1, RBP4, GLIS1, KLHDC7A, NFATC2, OR2T5, NKX1-1, ST6GALNAC1, SS18, NGRN, AMOTL2, ZBTB3,
KIAA1671, FEM1A, OR10W1, WNT7A, UGT1A3, SLC8A3, SIRPD, MIR125B1, CAST, RAD51AP2, DLGAP2, SPATA19, GPR26, RIMS2, PTTG3P, FLRT2, WSCD1, SHISA6, CDHR1, GRP, CHN1, TRIM32, LRIT2, GMPR, ENKUR,
KIF12, FAM135B, SKA1, REG4, SPG11, GAP43, TRMU, COL15A1, WNK2, CIMAP1A, LYNX1, ZNF292, PRIMA1, CD276, TBX3, CERS3, SGIP1, LAD1, HMGCS2, SLC15A4, SLIT3, UGT1A4, GPR62, SEMA6A, DPYSL4,
NFATC1, PCDHB10, SEZ6L, DHRS3, OR2Z1, PCDHB14, COL1A1, TCL1B, MORN5, LYNX1-SLURP2, CLSTN2, KCNMB4, KCNJ6, RBFOX1, TMEM190, ZFPM2, CYB5R2, PPP1R1B, RNF212, HOOK1, KCNJ12, GAL3ST3, TNR, PM20D1, OR1D5,
SLC4A1, STON1, SLC7A9, ASS1, MKRN3, ACVR1B, SIX2, SPPL2B, STAG3, PCDHGA10, SP6, GRXCR2, CST13P, CKAP4, PAX2, CBLN2, CHST1, OAS1, CRIP3, TEX47, CACNA1A, KPRP, ANGPT2, OR1D4, PIGN,
PDGFRA, CLDN3, FBP2, PCDHB6, NOM1, PCDHGC5, IGSF21, RERG, ACADVL, PCDHA9, NEUROG2, IGFBP2, PCDHGB5, CALCA, NTAN1, CX3CR1, CACNA1B, TNFAIP3, PODXL, CEP164, LCOR, MAL, ZIC2, PLCG2, KLHDC8A,
BCL2A1, SNX19, CLEC3A, PLA2G2E, ATP12A, SACK1G, PAX9, TEX26, PDPN, KIAA0040, KRTAP27-1, LEP, MAFB, HS3ST3A1, OR8A1, GABRA1, SRD5A2, TNFRSF19, SACS, MXD4, TRPM5, INO80D, SSX2IP, DSCAM, PITX2,
ANKH, CDC42BPG, AMZ1, NOBOX, MAPK4, PELI3, DYM, WDR83, C1R, NFIA, OR2W1, FGFBP3, TMEM132D, CLRN1, LCORL, SNAI2, ARFGEF3, TMEM230, SLC6A5, DSG1, IRX6, ENO4, PTPRG, TPO, PCDHA10,
HOXA2, SPATA2L, KCTD15, TNRC6C, SYT2, CPZ, CPLX2, NXPH4, PCDHB7, ITIH5, SMIM12, NEDD4L, PTTG1, MIDN, CRP, DIDO1, EQTN, PRLH, CADPS, CFAP65, HOXA5, CCK, GLT1D1, CTDSPL2, ORAI2,
GLRA3, CTAGE8, CHDH, TMEM114, SLC6A11, MEIS3P2, EDAR, PLPPR1, KCNIP4, OR4C45, SORCS1, WNT11, SLC28A2, P3H3, CLN5, GCC1, EPHA3, AJAP1, ITGB5, POU4F2, GYPC, LIPN, ZNF385B, WIPF3, GJD4,
CYS1, KNDC1, THSD7B, MIA2, KCNJ18, MC2R, CRYBB3, MIR196A1, GAL, RUNDC3A, PLG, MAD1L1, HOXC5, NR2F1, CEACAM21, UMPS, REG1B, NNAT, AHNAK, OLFML1, NABP1, NEDD4, CHST9, UNC93A, KCND2,
ACOX3, UGT1A5, CCL5, MEIS3P1, CADPS2, PTPRD, PRSS57, PCDHB12, KIF2B, GRIK3, MC3R, CTAGE4, TRPC7, CHD6, NAALAD2, FUCA1, GSE1, EBF2, SLC34A3, DPP6, RNF186, SKAP1, PTCHD3, CTAGE15, COL4A1,
FIGNL2, CTAGE6, CTNNB1, IRF2BPL, UBASH3A, ITGAX, CACNA2D3, SLC22A3, OTP, SERPINA5, FAM216B, SORBS2, VAV2, P2RY14, NSUN2, CBFA2T3, GRIN2A, FSTL4, NOTCH1, PTTG2, PCDHGB7, SLC36A2, MGLL, ASTN1, ZNF777,
FGFR2, OR1D2, MCIDAS, FSHR, ADAM6, HTR2A, ZNF608, F7, LAMB1, KCNQ3, TBX15, HOXB6, OVCH2, OR2T29, ERICH1, C1QTNF7, SLC6A18, OR7A2P, PCDHGA7, PHACTR4, OR14C36, SEL1L2, TVP23A, STK24, RPUSD1,
OR2T4, DRD5, PACRG, PPP2R2C, SLC22A1, BCAR3, ALOX12B, REG1A, PCDHGA2, FAM184B, DHX32, CFAP46, GPRC5A, BRD3, NCMAP, GSG1L, PELI2, GALR1, STON1-GTF2A1L, MIRLET7I, SPATA31D1, SPON1, CDH8, PCDHB9, DPH3,
MEIS3, NOS2, NKAIN3, GSC2, SLC25A48, GZMB, MRPL28, SPACA3, LRIG3, CUBN, DPH3P1, DLC1, FRZB, ADAMTS16, CTAGE1, NACAD, MIR204, ACOT7, PRDM2, ST8SIA2, GZMH, PID1, CTAGE9, TMEM204

Set: RvNR outer testSet DMCs p0.05 d20
